# neuron migration (GO:0001764)

Organism: Caenorhabditis elegans
Source: WormEnrichr library GO Biological Process GeneRIF Predicted zscore
Set type: genes predicted for the term from their co-expression with genes already linked to it

Genes (200):
aat-3, aex-3, afd-1, agr-1, ajm-1, alg-1, anoh-2, apa-2, apl-1, arrd-4, attf-4, B0198.3, bam-2, baz-2, bet-2, bug-1, C06B8.7, C16H3.3, C35E7.4, C52B9.8, cam-1, cbp-1, cdh-1, cdh-3, cdh-4,
cdh-9, ced-11, ceh-20, ceh-6, cfi-1, cfz-2, chd-3, chd-7, che-3, chts-1, clec-78, cls-3, cnt-2, coh-1, crb-1, ctbp-1, D2005.6, daf-1, daf-19, daf-3, ddr-1, ddr-2, dep-1, dex-1, dgn-1,
din-1, dip-2, dlg-1, dpy-21, dpy-22, dpy-27, dsh-1, dys-1, ebax-1, efn-4, egl-27, egl-30, egl-46, elks-1, ephx-1, eri-12, F10G8.8, F11D5.1, F14B4.1, F20C5.6, F25F8.1, F26F12.3, F33G12.6, F38B6.6, F46H5.4,
F47G4.4, F52G3.1, F53B3.5, F54C8.6, fln-2, fmi-1, fmil-1, gap-2, gei-4, gei-8, gogo-1, gpb-1, grdn-1, hbl-1, hlb-1, hmr-1, hst-3.2, ifa-3, igcm-1, igcm-2, igcm-3, jac-1, jmjd-3.1, K01A2.3, K09F5.6,
K10C3.4, kal-1, klc-2, kpc-1, lad-2, ldb-1, let-526, lgl-1, lin-17, lin-59, lrch-1, lrk-1, lron-11, lrp-2, mab-20, madd-2, magi-1, max-1, mec-8, mig-10, mig-15, mig-38, miz-1, myrf-2, nab-1,
ncam-1, ncx-3, nlr-1, nsy-1, osg-1, pha-4, pkn-1, plx-2, pqn-41, ptp-1, ptp-3, ptrg-1, ptrn-1, R03H10.2, R04E5.8, R09E10.5, rga-9, rig-1, rpm-1, rsf-1, sax-3, scd-1, sdn-1, set-16, set-19,
shn-1, slo-1, sma-1, sma-9, sor-1, spc-1, sup-12, sup-26, sup-37, syd-1, syd-2, syd-9, syg-1, syg-2, T09B4.5, T28D6.4, tag-278, ten-1, tln-1, toca-1, toe-4, tol-1, ttx-1, ttyh-1, unc-2,
unc-33, unc-44, unc-5, unc-51, unc-53, unc-6, unc-70, unc-73, unc-84, vab-1, vab-15, vab-3, W03G11.4, wdfy-3, Y39G10AR.11, Y43F8C.3, Y64G10A.7, Y67D8C.9, Y75B8A.6, zag-1, zfh-2, zfp-1, ZK287.1, zoo-1, ztf-6
